Organism: Bos taurus
Source: Gene Ontology annotations
Aspect: biological process
Evidence codes: IEA electronic annotation

Genes annotated directly (1):
- SLC22A4 (solute carrier family 22 member 4): involved in, IEA

Further genes annotated to more specific terms (4):
SLC44A4, SLC22A1, SLC18A3, SLC22A2

GO term: acetate ester transport
The directed movement of an acetate ester into, out of or within a cell, or between cells, by means of some agent such as a transporter or pore.
Identifier: GO:1901374
Parent terms: is a transport
Child terms with annotated genes: acetylcholine transport (4)
